Organism: Homo sapiens
Source: DisGeNET, all sources
Class: Disease or Syndrome

Score below 0.1, mostly text-mined (12):
CRP CSF2 GABPA KLRB1 NFE2L2 SERPINA1 TLR3 IL36R KLK5 IL37 SH3GLB2 CCR2

Disease: Pneumonia and influenza
UMLS: C0155870
